NTERA-2 cl.D1
Homo sapiens, Enrichr library DepMap CRISPR GeneDependency CellLines 2023

Set type: genes whose CRISPR knockout reduces the fitness of a cancer cell line
Resource: https://depmap.org/

Genes (570):
AARS2 ABHD15 ACD ACSL3 ACVR2B ADRM1 ADSS2 AK2 AKIRIN1 ALG10B AMBRA1 AMFR AMY2A ANKRD11 ANKRD17 ANP32E AP1G2 APC ARF1 ARHGDIA ARHGEF5 ARL10 ARMC10 ASAP3 ASB6
ASCC3 ATN1 ATP23 ATP5IF1 ATP5MC1 BACE1 BAD BARD1 BBLN BCOR BECN1 BLTP2 BRAT1 BRCA1 BRCA2 BRD1 BRIP1 BRK1 BRMS1 C12orf57 C16orf86 C17orf58 C1orf52 C1QTNF4 C2orf68
C8orf33 CACNB3 CARM1 CASC3 CCDC12 CCDC184 CCDC43 CCDC51 CCDC85B CCND2 CD300C CDC25A CDC42EP2 CDC42SE1 CDCA3 CDK8 CDKN1B CDKN2AIP CELF1 CENPX CEP131 CFC1 CHCHD10 CHTF18 CIP2A
CLEC4D CLPB CNPY2 COIL COPS9 COQ2 CORO1C CPAMD8 CPT2 CSH2 CSTF2 CYB561D1 CYP27B1 CYP2A13 DDIT3 DDN DDX19A DHRS4 DHRS4L2 DICER1 DIP2B DNAAF5 DNAJA1 DNAJB6 DPCD
DPY19L2 DPY30 DROSHA DSCC1 E2F4 EARS2 EEF1AKMT3 EGR2 EIF3K EIF3L ELOA EMC4 ENO1 EPOP ERAL1 ERCC1 ERP29 EXOC8 EXT1 F2 FAAP100 FAAP20 FAM229A FANCC FANCD2
FANCE FANCF FANCL FANCM FARS2 FBLIM1 FBXO11 FDFT1 FERMT2 FGF4 FOXJ2 FOXO3 FREY1 FUCA1 GARIN4 GATB GCN1 GDF11 GET4 GGCX GLI1 GLIS2 GLRX3 GLRX5 GOLGA2
GOLGA6B GPI GSDMA GSTM3 H2AC21 H2AC25 H2AC7 H2AC8 H2AZ2 H2BC26 H3C4 H4C16 HAGH HAPLN2 HAPSTR1 HARS2 HASPIN HAX1 HCN2 HECTD3 HEXIM1 HLA-A HLA-C HMGCL HMGN1
HNRNPA1 HNRNPR HNRNPUL2 HOMER3 HOXC10 HOXC11 HRAS HSD17B12 HSPA14 HSPA6 HUS1 HYDIN HYI ICE2 IGF1R IGFBP3 IGFLR1 IMMT IMPDH2 INHBE INTS10 IPO5 IRF2BP1 IRF2BPL IRS2
ITGAV IWS1 JMJD6 JUND KATNB1 KCNIP3 KCNJ9 KCTD10 KDM5A KDM8 KDSR KIAA1143 KIAA2013 KIF18B KLF16 KLHDC8A KRABD5 KRTAP4-3 KRTCAP2 LAGE3 LAMTOR4 LARGE2 LCAT LCN15 LDLR
LENG1 LENG8 LIAS LIG1 LIMD2 LIN7C LLPH LPCAT3 LRRC37A2 LSM12 LSS LST1 LTB4R LTB4R2 MANF MAP3K11 MAPRE1 MARCHF9 MBTD1 MCU MDC1 MDM2 MEAF6 MECR MED19
MED24 MEMO1 METTL17 MEX3A MGAT2 MICOS10 MIDN MINDY2 MIPEP MMGT1 MOG MPHOSPH8 MPND MPZL1 MRPL12 MRPL15 MRPL17 MRPL18 MRPL19 MRPL28 MRPL40 MRPL44 MRPS18B MRPS18C MRPS28
MRPS30 MRPS31 MS4A15 MSH3 MSI1 MSL1 MT1X MT2A MUC20 MXRA7 MYCBP MYCN MYG1 MYO10 MYO9B MYSM1 MZF1 MZT2A MZT2B NAA30 NANOS1 NCKAP1 NCMAP NDE1 NDUFA13
NDUFA3 NDUFS3 NEK1 NEMF NF2 NHEJ1 NISCH NKX2-3 NME2 NME3 NPB NPM3 NR0B2 NR2C2AP NSMCE1 NUDCD2 NUDT17 NUPR2 NUTM2A NXNL2 NXT1 OAZ1 OLFML3 OR2T2 OR2T27
OR4N2 OVCA2 OXSM P2RX4 P3H1 PACSIN3 PAGR1 PARP1 PARS2 PC PDCD5 PDCD6IP PDCL PEF1 PENK PEX1 PGBD2 PGBDF PGM5 PHC1 PHLDA2 PIGH PIGV PIK3CA PLEKHG6
PLEKHM1 PNKP PNRC2 POC1A PODXL POGZ POLE3 POLG POLG2 POLQ POU5F1 PPA2 PPM1D PPM1G PPM1J PPP1CC PRDM10 PRDM14 PRKAB2 PRPF39 PRR7 PRRT2 PSMD9 PSME3 PSMG1
PSPC1 PSTK PTAR1 PTBP1 PTDSS1 PTH2 PTK2 PTTG1 PUM1 PYM1 RAB13 RAB43 RABEPK RABIF RARS2 RBM10 RBM33 RCOR2 RELA REV3L RGP1 RHOD RHOF RILP RITA1
RMND5A RNASEH2C RNF123 RNF168 RNF19B RNF25 RPE65 RPIA RPS6KA1 RPUSD4 RRAD RRAGA RUNX3 S1PR3 SACK1E SAP130 SCG5 SCNM1 SCYL1 SDHAF1 SELENOH SEPSECS SETD1B SETD2 SETX
SEZ6 SFR1 SGCA SH3BP5L SHARPIN SIGLEC11 SLC15A3 SLC25A22 SLC25A28 SLC25A37 SLC25A38 SLC25A41 SLC25A5 SLC30A9 SLC35B2 SLC3A2 SLC9A3 SMARCA4 SMARCC1 SMG8 SMPDL3B SNX22 SOS1 SOWAHC SP2
SPACA9 SPATA33 SPIN1 SPRING1 SPTSSA SQLE SREBF2 SRRD SRRM2 SRSF9 SS18 SSH2 STAG2 STARD3 STARD7 STN1 STRIP1 STX10 SWSAP1 SYTL1 SZT2 TACC3 TADA2A TADA3 TAF11
TBX3 TCERG1 TCHH TDP2 TEAD4 TEDC2 TEFM TEN1 TFAP2C TFAP4 TFPT TGFBR1 TGFBRAP1 THBS3 TIPRL TLCD1 TM2D3 TMCO6 TMEM11 TMEM127 TMEM230 TMEM276 TMSB10 TOR2A TPGS1
TPH2 TRAF4 TRIM61 TRIP4 TRNAU1AP TRNP1 TROAP TRPM8 TSEN34 TSFM TSLIG3B TSPAN31 TSPYL5 TSSK3 TTL TUBA1A UBAP2L UBE2A UBE2O UBE2S UBR5 UCHL5 UCK1 UFL1 UFM1
UGCG UNC119 UNC50 UQCC3 USE1 VCPKMT VOPP1 VPS29 VPS36 VPS4A VPS8 VWCE WDR26 WDR48 XCL2 XKR8 XRCC1 XXYLT1 YAF2 YPEL1 ZBTB45 ZC3H13 ZC3H4 ZDHHC24 ZEB2
ZFAT ZFC3H1 ZFP36L1 ZFP36L2 ZFP69 ZFR ZNF185 ZNF217 ZNF24 ZNF273 ZNF281 ZNF417 ZNF469 ZNF511 ZNF593 ZNF638 ZNF658 ZNHIT1 ZSWIM5 ZSWIM7
